positive regulation of triglyceride biosynthetic process
Rattus norvegicus, Gene Ontology annotations

Any process that increases the rate, frequency, or extent of triglyceride biosynthesis. Triglyceride biosynthesis is the collection of chemical reactions and pathways resulting in the formation of triglyceride, any triester of glycerol.

Identifier: GO:0010867
Synonyms: positive regulation of triacylglycerol biosynthetic process
Parent terms: is a regulation of triglyceride biosynthetic process; is a positive regulation of lipid biosynthetic process; is a positive regulation of triglyceride metabolic process
Regulates: positively regulates triglyceride biosynthetic process
Aspect: biological process
Evidence codes: IDA direct assay; IEA electronic annotation; IMP mutant phenotype; ISO sequence orthology; ISS sequence or structural similarity

Genes annotated directly (15):
- Acsl5 (acyl-CoA synthetase long-chain family member 5): involved in, IDA PMID:16263710
- Apoc3 (apolipoprotein C3): involved in, IMP PMID:23542898
- Cnep1r1 (CTD nuclear envelope phosphatase 1 regulatory subunit 1): involved in, IEA; ISO
- Dgat1 (diacylglycerol O-acyltransferase 1): involved in, IMP PMID:23449193
- Dgat2 (diacylglycerol O-acyltransferase 2): involved in, IMP PMID:17526931
- Gpam (glycerol-3-phosphate acyltransferase, mitochondrial): involved in, IDA PMID:15598672
- Ldlr (low density lipoprotein receptor): involved in, ISO
- Mfsd2a (MFSD2 lysolipid transporter A, lysophospholipid): acts upstream of or within, ISO
- Nr1h2 (nuclear receptor subfamily 1, group H, member 2): acts upstream of, ISO
- Nr1h3 (nuclear receptor subfamily 1, group H, member 3): involved in, ISO
- Plin5 (perilipin 5): involved in, ISS; IEA; ISO
- Rgn (regucalcin): involved in, IDA PMID:16817230
- Scarb1 (scavenger receptor class B, member 1): involved in, ISO
- Srebf1 (sterol regulatory element binding transcription factor 1): acts upstream of or within, ISO | involved in, ISS; IEA; ISO
- Tcf7l2 (transcription factor 7 like 2): acts upstream of or within, ISO

Genes annotated directly: involved in, ISS; ISO (4):
Ctdnep1, Gpld1, Kat5, Slc27a1
